Relations of Homo sapiens CASC9 in curated interaction databases, through Pathway Commons

CASC9 interacts with BMI1 (BioGRID) [PMID 31642035].